# R-1487

Organism: Homo sapiens
Source: Probes & Drugs

Targets (20):
- COQ8A (coenzyme Q8A): biochemical pActivity 6.5
- CSNK1D (casein kinase 1 delta): biochemical pActivity 6.0
- DDR1 (discoidin domain receptor tyrosine kinase 1): biochemical pActivity 6.57
- GAK (cyclin G associated kinase): biochemical pActivity 6.17
- GRK6 (G protein-coupled receptor kinase 6): inhibitor; biochemical pActivity 5.87
- JAK2 (Janus kinase 2): inhibitor; biochemical pActivity 6.22
- MAP4K4 (mitogen-activated protein kinase kinase kinase kinase 4): biochemical pActivity 5.6
- MAPK1 (mitogen-activated protein kinase 1): biochemical pActivity 6.0
- MAPK10 (mitogen-activated protein kinase 10): inhibitor; biochemical pActivity 6.0
- MAPK11 (mitogen-activated protein kinase 11): biochemical pActivity 7.54
- MAPK14 (mitogen-activated protein kinase 14): inhibitor; biochemical pActivity 6.99; drug target
- MAPK8 (mitogen-activated protein kinase 8): biochemical pActivity 7.27
- MAPK9 (mitogen-activated protein kinase 9): inhibitor; biochemical pActivity 5.75
- NLK (nemo like kinase): inhibitor; biochemical pActivity 5.79
- PRKD2 (protein kinase D2): biochemical pActivity 5.2
- PRKD3 (protein kinase D3): biochemical pActivity 5.7
- RPS6KA3 (ribosomal protein S6 kinase A3): biochemical pActivity 6.82
- RPS6KA4 (ribosomal protein S6 kinase A4): biochemical pActivity 7.14
- STK36 (serine/threonine kinase 36): biochemical pActivity 6.48
- TAOK1 (TAO kinase 1): biochemical pActivity 5.5
